Organism: Homo sapiens
Source: Rat Genome Database disease ontology annotations
Evidence codes: IAGP association of genotype and phenotype

Genes annotated directly (1):
- P3H2 (prolyl 3-hydroxylase 2): IAGP from ClinVar; IAGP from OMIM; IAGP from ClinVar PMID:21885030; 3 more

Disease: High Myopia with Cataract and Vitreoretinal Degeneration
Identifier: DOID:9005145
Synonyms: LEPREL1-RELATED DISORDERS; MCVD; P3H2-RELATED CONDITION; P3H2-RELATED DISORDERS
Parent terms: is a cataract; is a retinal degeneration; is a High Myopia
